Organism: Homo sapiens
Source: Human Phenotype Ontology gene annotations

Genes with this phenotype in their diseases (9):
- SCN9A (sodium voltage-gated channel alpha subunit 9): neuropathy, hereditary sensory and autonomic, type 2A (OMIM:201300)
- NTRK1 (neurotrophic receptor tyrosine kinase 1): hereditary sensory and autonomic neuropathy type 4 (OMIM:256800)
- WNK1 (WNK lysine deficient protein kinase 1): neuropathy, hereditary sensory and autonomic, type 2A (OMIM:201300)
- SPTLC1 (serine palmitoyltransferase long chain base subunit 1): neuropathy, hereditary sensory and autonomic, type 1A (OMIM:162400)
- MPV17 (mitochondrial inner membrane protein MPV17): mitochondrial DNA depletion syndrome 6 (hepatocerebral type) (OMIM:256810)
- CCT5 (chaperonin containing TCP1 subunit 5): hereditary sensory and autonomic neuropathy with spastic paraplegia (OMIM:256840); Mutilating hereditary sensory neuropathy with spastic paraplegia (ORPHA:139578, occasional)
- KIF1A (kinesin family member 1A): neuropathy, hereditary sensory, type 2C (OMIM:614213, 8/8); neuropathy, hereditary sensory and autonomic, type 2A (OMIM:201300)
- RETREG1 (reticulophagy regulator 1): neuropathy, hereditary sensory and autonomic, type 2B (OMIM:613115, 4/4); neuropathy, hereditary sensory and autonomic, type 2A (OMIM:201300)
- NGF (nerve growth factor): hereditary sensory and autonomic neuropathy type 5 (OMIM:608654)

Phenotype: Acral ulceration
A type of digital ulcer that manifests as an open sore on the surface of the skin at the tip of a finger or toe.
Identifier: HP:0006121
Parent terms: is a Digital ulcer
